Transcription factor: CSRNP1 (cysteine and serine rich nuclear protein 1)
Species: Homo sapiens
Database: ChEA3 tissue library, other lower GI
Content: genes co-expressed with the factor in samples of this tissue

Co-expressed genes (300):
NR4A1 PER1 NR4A3 ATF3 TRIB1 CCN1 GEM FOSB DUSP1 KLF2 NFKBIA CH507-42P11.8 TNFAIP3 CXCL2 C11orf96 BTG2 ZFP36 HBEGF CTSG JUNB SOCS3 BHLHE40 DPT EGR3 RCAN1
ITIH5 EGR1 EGR2 NR4A2 PDLIM3 LMNA SMYD1 GPR17 JUND TPPP WNT9A KDM6B KLF4 RTP5 MAP3K14 DUSP5 HDC SLC8A2 ITPKB IQCJ-SCHIP1 PIM3 HMCN2 CMA1 HES4 CNGA3
MAFK CCN2 RHOB PPP1R15A TPSAB1 GALR2 ICAM1 PLXNB3 HSPB8 KCNQ4 APOLD1 DUSP8 TDRD10 PIM1 CPA3 CSF1 SELE AOC3 RGS1 HAS1 MYH11 ACKR3 TNXB IRF1 NFATC1
FOS PRIMA1 ITGA7 PLN TSC22D3 RP11-761N21.2 SACK1D SIK1 RTL3 PKD1P1 AC255361.1 DNM1P28 RP11-96J15.1 RNF122 CEBPD ASB2 CSRP1 PLIN4 ADCYAP1 DDX3Y MAS1L IL4R IL10RA NTSR1 CRY2
EHBP1L1 ARHGAP4 NTM PCP4L1 GSN DES CYTH1 OR2B11 FGF16 EMP1 KDM5D NFKB2 CCL2 BOC C7 MIDEAS GAS7 RALGDS RP11-64B16.2 PPP1R16B MIDN RP4-641G12.4 MCAM PTGS2 TUBB2A
TAMALIN AC234582.2 JUN SIPA1 PDE1B RASSF5 TSPAN11 TP53INP2 NPIPA3 EBF2 RBPMS2 TBC1D3K CEBPB MMP23A PLCB2 PGM5 RPL6P5 NFASC DEFA4 SLC25A25 MMP19 TAGLN HOXC8 ABHD17A NPAS4
CSF1R JDP2 NFKBIZ VSIR DEFA5 METRNL CNN1 TSPAN18 IRF2BPL ACACB MAS1LP1 ZC3H12A IGSF9B CES5A C1QTNF3 MAFF CPXM2 EEF1DP5 RPL30P4 ZNF331 CXCL3 FHL1 IRF8 BCL3 DPYSL3
MAPK4 CBX7 CCL11 MRGPRD ACTG2 SVIL EFHD2 CCDC69 STAB1 PECAM1 CCL21 CASQ2 ETS2 PLEKHG4 GATA1 CMIP SPEG RP11-438L7.3 AQP1 TPM1 FLT4 UBA7 SMPX SLC2A3 ADAMTS14
MARCHF3 GRK2 MIB2 RP11-641D5.1 CDH5 PI16 CEBPE MAP3K8 CTC-435M10.3 LILRB5 DMPK MICAL3 FAM156B SYNM KCNA1 SRF GRB2 DOT1L NBEAL2 NEDD9 PTGIS TPSB2 RGS5 TMC8 ARHGEF1
SORBS1 FCER2 MMP28 RANP1 RASAL3 DEF6 NGFR VASP PRG3 PCSK7 MCL1 ADH1B LINGO3 CCDC80 GMIP PFKFB3 PDGFB THBS1 KCNN3 SERPINB1 DCANP1 ARHGAP9 GPR31 TSPAN2 DNAJB5
DAAM2 PKD1 IGHD AKAP17A CH17-224D4.2 LENG8 PXDC1 INPP5D COL5A3 DEFA6 DGKZ TINAGL1 TBC1D10C THBS4 CD74 RP5-1009N12.1 LYVE1 SEMA3B MYO18A NCF4 SMTN SIGLEC1 MXD1 ITPRIP CAMK2G
PIEZO1 SLC12A7 TNK2 HSPG2 WDR1 SLCO2B1 TTC24 HLA-E MMP23B IGHV4-31 JOSD1 KRT8 PTGER4 CHRM2 KLF9 CALCOCO1 SLC18A3 MICALL2 DCAF11 KCNH2 GIMAP1-GIMAP5 COL6A2 MCF2L CARMIL2 S1PR1
